Organism: Xenopus tropicalis
Source: Alliance of Genome Resources disease annotations
Evidence codes: IEA electronic annotation

Associated genes (4):
- cpamd8 (C3 and PZP-like, alpha-2-macroglobulin domain containing 8): implicated via orthology, IEA based on cpamd8 (Dre)
- pitx3 (paired like homeodomain 3): implicated via orthology, IEA based on PITX3 (Hsa), Pitx3 (Mmu)
- tsc1 (TSC complex subunit 1): implicated via orthology, IEA based on Tsc1 (Mmu)
- vsx1 (visual system homeobox 1): implicated via orthology, IEA based on VSX1 (Hsa)

Further genes annotated to more specific terms (7):
pax6, b3glct, foxc1, cyp1b1, caprin2, pitx2, pxdn

Disease: anterior segment dysgenesis
An eye disease that is characterized by iris hypoplasia, an enlarged or reduced corneal diameter, corneal vascularization and opacity, posterior embryotoxon, corectopia, polycoria, an abnormal iridocorneal angle, ectopia lentis, and anterior synechiae between the iris and posterior corneal surface and is located in the anterior segment of the eye.
Identifier: DOID:0060648
Synonyms: anterior segment anomalies; anterior segment developmental anomaly; anterior segment mesenchymal dysgenesis; anterior segment ocular dysgenesis; ASMD; ASOD
Parent terms: is a monogenic disease; is a sclerocornea; is a syndrome; is a iris disease; is a Eye Abnormalities
Child terms with annotated genes: anterior segment dysgenesis 1 (1); anterior segment dysgenesis 3 (1); anterior segment dysgenesis 4 (1); anterior segment dysgenesis 5 (4); anterior segment dysgenesis 6 (1); anterior segment dysgenesis 7 (1); anterior segment dysgenesis 8 (1)
